# Increased Effector Memory CD8-positive, Alpha-Beta T Cell Number (MP:0010850)

Organism: Mus musculus
Source: Enrichr library KOMP2 Mouse Phenotypes 2022
Set type: genes associated with a phenotype
Resource: https://www.mousephenotype.org/

Genes (17):
Apbb1ip, Arhgef1, Bach2, Cd38, Cxcr2, Duoxa2, Hbs1l, Nub1, Nxn, Parp1, Pdgfc, Pepd, Psmb11, Spred1, Tmprss6, Tnfrsf1a, Ube3c
